Organism: Xenopus tropicalis
Source: Alliance of Genome Resources disease annotations
Evidence codes: IEA electronic annotation

Associated genes (1):
- hesx1 (HESX homeobox 1): implicated via orthology, IEA based on HESX1 (Hsa), Hesx1 (Mmu)

Further genes annotated to more specific terms (2):
nfix, pax6

Disease: septooptic dysplasia
A syndrome characterized by the classical triad of optic nerve hypoplasia, pituitary gland hypoplasia and midline brain defects that has material basis in heterozygous, homozygous, or compound heterozygous mutation in the homeobox gene HESX1 on chromosome 3p14.
Identifier: DOID:0060857
Synonyms: De Morsier syndrome; septo-optic dysplasia; septooptic dysplasias; septo-optic dysplasia sequence; septo optic dysplasia with growth hormone deficiency; SOD
Parent terms: is a autosomal genetic disease; is a syndrome; is a Nervous System Malformations
Child terms with annotated genes: Marshall-Smith syndrome (1); bilateral optic nerve hypoplasia (1)
